Organism: Homo sapiens
Source: ChEA3 tissue library, osteoblast
Content: genes co-expressed with the factor in samples of this tissue

Co-expressed genes (300):
IGLV8-61, BTBD6P1, IGHM, ZNF519P4, KATNBL1P3, LYPLA1P2, SLC25A39P2, PLSCR5, EIF4EBP2P1, HNRNPA1P31, IGKJ3, RP11-162D9.1, RP11-681H10.1, RP11-753G20.2, ZNF861P, OR4A7P, AC009414.1, TUBB8P3, IGHV3-23, IGKV3-15, WBP1LP8, TMT1AP1, ADGRF5P2, CACNG1, TIMD4,
RP11-345J4.1, MS4A1, IGKV1D-39, RP11-147K6.1, CHIT1, RP11-216M21.4, RP11-206P5.1, RP11-109M19.4, TP53TG3E, IGHV1OR15-6, RP5-964H19.2, AC092580.1, RP11-107C10.1, DUX4L27, L1TD1, CTD-2224J9.7, DYNLL1P4, AC008173.1, IGKC, GCM2, RP4-655L22.4, RP11-349A22.2, RP5-837I24.1, RP11-486E2.1, PRKCB,
RP11-436J20.1, RP11-416H1.1, PRSS41, RP11-139F4.2, RP11-472E5.3, AL022578.1, HMGN3P1, MZT1P1, VN1R8P, TEDDM1, RP11-958J22.2, AC005041.11, CTD-2353N24.1, ZNF209P, ARL4AP1, AC093166.2, INSM1, AC108032.1, ASCL3, GS1-531I17.3, LCE5A, MTND1P3, RSL24D1P3, RP11-382B18.3, RP11-876N24.1,
MTND4P24, SLAMF1, RP11-529J17.1, RP11-693J15.3, RP11-628J14.1, RP11-329N22.2, AC091493.1, INIP, RPL21P54, NUTM2E, RP11-58K22.2, ASB17, CCKBR, ETV3L, ZNF285CP, FCER2, MTCO1P12, BTG1P1, ADRB1, RP11-746P2.3, RP11-63P12.2, RP11-347H15.2, RPL23AP94, ADAMTS8, NCF1C,
SCML2P1, RP11-6F2.3, PLEK, LRRC37A14P, RP1-131F15.2, HNRNPA1P23, RP11-296O14.1, UBTFL11, ZNF723, PTPN2P2, SNRPCP11, TEX11, RP11-293B7.1, SFTPA1, AC096775.2, AC073465.3, AC006960.5, FABP5P3, SEC63P2, RP11-383G10.1, DISP3, RP11-350E12.6, UBXN10, RP11-128B16.5, AMPD1,
TRIM64FP, LRFN5, SLC22A9, CELF5, CD3G, HMGN2P20, CTB-47B11.1, HMGB1P5, CELF4, HNRNPA1P42, PRAC2, CH17-262O2.1, RP11-389O22.5, ERICH6, AC006538.4, RPL7P48, PRPS2, RP11-343C2.7, VWFP1, RPL12P24, AC017078.1, RPS3AP54, RP11-481N16.1, RSPH14, SLC25A48,
FAM110D, MTTP, ITGAM, PRELID3BP4, CRB1, HNF1B, VEZF1P1, RP13-565O16.2, AMY2A, OCSTAMP, CTD-2158P22.1, RP11-96F8.1, BTK, GPR85, MSI1, ASS1P11, IGHD, RP1-127B20.4, RPS3AP46, RIPPLY3, DBF4, HPGDS, BX842568.1, SPDYE2B, FFAR2,
TBR1, ZNF66, SLURP1, NUF2, MIR9-1HG, CSNK2A3, RPGRIP1, KLLN, AC105339.1, RP11-359H18.2, OR7E47P, AC006509.4, CCK, RP11-93O14.1, TTC38, AC004386.4, ZNF492, UTS2, RP11-325L12.3, GRIN2A, CTD-2285G11.1, RPRM, NMUR2, IFNL3P1, AICDA,
DEK, MTND5P24, RNASEH2B, AQP9, CEP55, MLNR, UBTFL9, RPL27AP5, CENPP, MTND1P23, BCO1, OR2W6P, HMGB3, CD52, PIMREG, YBX1P2, YBX1, RP11-546M4.1, PTPN6, SGO2, HMGB2, RUMY2, UCP3, MAD2L2, VDAC3P1,
NT5C1A, SNRPEP5, MNS1, GPR19, IFT22, AC113404.1, SGO1, POLQ, ARF5, CCDC18, RP11-91I11.1, SET, RP11-217O12.1, LNP1, ERI1, PBK, PSG2, EDARADD, CTC-550B14.1, NEK2, EIF4A1P8, TCERG1L, CDC7, COPRS, LCP2,
C9orf40, AC013470.6, EMP2, ZSWIM5P1, COQ2, PPIAL4G, AC013444.1, YEATS4, RP11-43P8.2, RPL11, GAS2L3, RP11-564D11.3, GCM1, PPM1N, TROAP, GNG5, HYLS1, S100A9, IMMTP1, RP11-423H2.1, ACBD6, RPL23A, LRRC74BNL, RBBP8, CENPA,
GHC-210E9.2, PAX2, BMP3, PRPF38A, CEP15, E2F2, MIS18A, AC005838.2, CKAP2, MTHFD2P1, SMC4, TRIM53AP, SKA3, CER1, AC074117.13, RPS26P4, WDHD1, MXD3, SLITRK2, LRTM1, STXBP5L, SUMO2, CXADRP1, RNGTTP1, FAM86B2

Transcription factor: LHX2 (LIM homeobox 2)
